Relations of Homo sapiens IQCN in curated interaction databases, through Pathway Commons

IQCN interacts with AGR2 (BioGRID) [PMID 30575818]; AHR (IntAct/BioGRID) [PMID 28514442, 33961781]; AJUBA (IntAct/BioGRID) [PMID 28514442, 33961781]; AMER1 (IntAct/BioGRID) [PMID 28514442, 33961781]; ANAPC1 (IntAct/BioGRID) [PMID 28514442, 33961781]; ANAPC5 (IntAct/BioGRID) [PMID 28514442, 33961781]; ANGEL1 (IntAct/BioGRID) [PMID 28514442, 33961781]; APAF1 (IntAct/BioGRID) [PMID 28514442, 33961781]; APC (IntAct/BioGRID) [PMID 28514442, 33961781]; APEX1 (BioGRID) [PMID 28986522]; CALM1 (IntAct/BioGRID/HPRD) [PMID 16189514, 25416956, 32296183]; CALM2 (IntAct/BioGRID/HPRD) [PMID 16189514, 25416956, 32296183]; CALM3 (IntAct/BioGRID/HPRD) [PMID 16189514, 25416956, 32296183]; CALML3 (IntAct/BioGRID/HPRD) [PMID 16189514, 25416956]; CALR (IntAct) [PMID 32814053]; CARM1 (IntAct/BioGRID) [PMID 28514442]; CCDC85C (IntAct/BioGRID) [PMID 28514442]; CYSRT1 (IntAct/BioGRID) [PMID 32296183]; DDX39A (BioGRID) [PMID 32393512]; DICER1 (IntAct/BioGRID) [PMID 28514442, 33961781]; DIS3L (IntAct/BioGRID) [PMID 28514442, 33961781]; DLST (IntAct) [PMID 32814053]; EFCAB2 (IntAct/BioGRID) [PMID 28514442, 33961781]; FBLN5 (IntAct/BioGRID) [PMID 28514442]; GPRASP2 (IntAct/BioGRID) [PMID 28514442, 33961781].
IQCN interacts with H2AC20 (IntAct/BioGRID) [PMID 28514442, 33961781]; HAUS7 (IntAct/BioGRID) [PMID 28514442, 33961781]; HNRNPL (BioGRID) [PMID 28611215]; HOXD13 (BioGRID) [PMID 33961781]; JMJD4 (IntAct/BioGRID) [PMID 28514442, 33961781]; KDM5C (IntAct/BioGRID) [PMID 28514442, 33961781]; KIAA0232 (IntAct/BioGRID) [PMID 28514442, 33961781]; LINC00839 (BioGRID) [PMID 30631154]; LZTS2 (IntAct/BioGRID) [PMID 25416956, 28514442, 33961781]; MCM3AP (IntAct/BioGRID) [PMID 28514442, 33961781]; MEIOC (IntAct/BioGRID) [PMID 28514442, 33961781]; MID2 (IntAct/BioGRID) [PMID 21516116, 25416956]; N4BP2L2 (IntAct/BioGRID) [PMID 28514442, 33961781]; NEK7 (IntAct) [PMID 32814053]; NME7 (IntAct/BioGRID) [PMID 28514442, 33961781]; OTUD4 (IntAct/BioGRID) [PMID 28514442, 33961781]; PASK (IntAct/BioGRID) [PMID 28514442, 33961781]; PEX5 (IntAct/BioGRID) [PMID 28514442, 33961781]; PJA1 (IntAct/BioGRID) [PMID 28514442, 33961781]; PJA2 (IntAct/BioGRID) [PMID 28514442, 33961781]; PLSCR1 (IntAct/BioGRID/HPRD) [PMID 16189514]; PPP1R9A (IntAct/BioGRID) [PMID 28514442, 33961781]; PPP6R1 (IntAct/BioGRID) [PMID 28514442]; PRKAR2B (IntAct/BioGRID) [PMID 28514442, 33961781]; PRMT7 (IntAct/BioGRID) [PMID 28514442].
IQCN interacts with PUF60 (IntAct/BioGRID) [PMID 25416956]; RBM17 (IntAct/BioGRID) [PMID 25416956]; RNF31 (IntAct/BioGRID) [PMID 28514442, 33961781]; SAV1 (IntAct/BioGRID) [PMID 28514442, 33961781]; SEC23IP (IntAct/BioGRID) [PMID 28514442]; SIAH1 (IntAct/BioGRID) [PMID 25416956]; STIL (IntAct/BioGRID) [PMID 28514442]; STK3 (BioGRID) [PMID 33961781]; STK4 (BioGRID) [PMID 33961781]; TARS3 (IntAct/BioGRID) [PMID 28514442, 33961781]; TCF25 (IntAct/BioGRID) [PMID 28514442, 33961781]; TEPSIN (IntAct) [PMID 32073997]; TRIM27 (IntAct/BioGRID) [PMID 25416956]; TRIP6 (IntAct/BioGRID/HPRD) [PMID 16189514]; TSC22D3 (IntAct/BioGRID) [PMID 28514442, 33961781]; TTC38 (IntAct/BioGRID) [PMID 28514442, 33961781]; TUBA4A (IntAct/BioGRID) [PMID 28514442]; TUBGCP6 (IntAct/BioGRID) [PMID 28514442, 33961781]; USP54 (IntAct/BioGRID) [PMID 28514442, 33961781]; WDR59 (IntAct/BioGRID) [PMID 28514442, 33961781]; WRAP53 (IntAct/BioGRID) [PMID 28514442, 33961781]; YTHDF1 (IntAct/BioGRID) [PMID 28514442, 33961781].